CACNB3 (Homo sapiens): relations recorded in MSigDB transcription factor motif sets

CACNB3 has its expression controlled by ATP12A; FOXD3; GATA1; HOXA4; HOXA9; IL10; KLF12; MAF; MEIS1; MYB; MYOD1; NF1; NR1H4; NR3C1; POU2F1; SMAD3; TCF12; TCF3; TGIF1; VSX1; ZEB1.